Organism: Gallus gallus
Source: Gene Ontology annotations
Aspect: molecular function
Evidence codes: IEA electronic annotation

Genes annotated directly (1):
- SIRT2 (sirtuin 2): enables, IEA

GO term: NAD-dependent protein demyristoylase activity
Catalysis of the reaction: N6-tetradecanoyl-L-lysyl-[protein] + NAD+ + H2O = tetradecanoyl-ADP-D-ribose + L-lysyl-[protein] + nicotinamide.
Identifier: GO:0140773
Parent terms: is a acyltransferase activity, transferring groups other than amino-acyl groups
